Organism: Mus musculus
Source: Alliance of Genome Resources disease annotations
Evidence codes: IEA electronic annotation; TAS traceable author statement

Associated genes (1):
- Snrpb (small nuclear ribonucleoprotein B): implicated, TAS (Snrpb<em1Lajm>) PMID:35593225 | implicated via orthology, IEA based on SNRPB (Hsa)

Disease: cerebrocostomandibular syndrome
A syndrome characterized by severe micrognathia, posterior rib and palate defects, and often intellectual disability that has material basis in heterozygous mutation in SNRPB on 20p13.
Identifier: DOID:0111248
Synonyms: CCMS; CCM syndrome; cerebrocostomandibular-like syndrome; cerebro-costo-mandibular syndrome; rib gap defects with micrognathia; SNRPB-RELATED CONDITION
Parent terms: is a autosomal dominant disease; is a intellectual disability; is a syndrome; is a Micrognathism
